GO term: vascular endothelial growth factor receptor binding
Species: Sus scrofa
Database: Gene Ontology annotations
Description: Binding to a vascular endothelial growth factor receptor.
Identifier: GO:0005172
Synonyms: VEGF receptor binding; VEGFR binding
Parent terms: is a cytokine receptor binding; is a growth factor receptor binding
Child terms with annotated genes: vascular endothelial growth factor receptor 1 binding (1); vascular endothelial growth factor receptor 2 binding (7); vascular endothelial growth factor receptor 3 binding (2)
Aspect: molecular function
Evidence codes: IBA biological aspect of ancestor; IEA electronic annotation; ISS sequence or structural similarity

Genes annotated directly (4):
- PGF (placental growth factor): enables, IBA
- VEGFA (vascular endothelial growth factor A): enables, IBA; IEA; ISS
- VEGFB (vascular endothelial growth factor B): enables, IBA
- VEGFD (vascular endothelial growth factor D): enables, IBA; IEA

Further genes annotated to more specific terms (7):
- GREM1 (gremlin 1, DAN family BMP antagonist)
- VEGFC (vascular endothelial growth factor C)
- DAB2IP (DAB2 interacting protein)
- CCDC88A (coiled-coil domain containing 88A)
- CADM4 (cell adhesion molecule 4)
- ITGB3 (integrin subunit beta 3)
- PDCL3 (phosducin like 3)
